Organism: Homo sapiens
Source: miEAA, miRTarBase mature

microRNAs (4):
hsa-miR-92a-3p, hsa-miR-17-5p, hsa-miR-34a-5p, hsa-miR-92b-3p

microRNA set: HIST1H2AM
